# phosphorus

Organism: Homo sapiens
Source: Harmonizome dataset GeneRIF Biological Term Annotations
Set type: biological term
Association: gene-biological term associations from literature-supported statements describing functions of genes
Measurement: association by literature curation

Genes (7):
ALPL, FGF23, KL, NPPB, OPA1, PTH, TNNI3
